# alpha-2B adrenergic receptor binding

Organism: Rattus norvegicus
Source: Gene Ontology annotations
Aspect: molecular function
Evidence codes: IEA electronic annotation; ISO sequence orthology

Binding to an alpha-2B adrenergic receptor.

Genes annotated directly (1):
- Aplp1 (amyloid beta precursor like protein 1): enables, IEA; ISO

Identifier: GO:0031695
Parent terms: is a adrenergic receptor binding
